Gene set: Echovirus 9 strain Hill polyprotein region 11
Species: Homo sapiens
Database: Enrichr library Virus-Host PPI P-HIPSTer 2020
Set type: human proteins that interact, or are predicted to interact, with a virus or viral protein
Resource: http://phipster.org/

Genes (57):
ACBD7, APP, ATM, ATP1B1, BAG3, BRCA1, CAND1, CD55, CD8A, CDK2, CTNNB1, CUL1, CUL3, CXADR, EGFR, ELAVL1, ESR1, EZR, GRB2, GSK3B, H2AC1, H2AC11, H2AC12, H2AC14, H2AC18,
H2AC20, H2AC25, H2AC4, H2AC6, H2AC7, H2AJ, H2AX, H4C1, HBM, HSPA4, ING2, MSN, NPM1, PLS3, POU2F1, PSMD1, RAD23B, SFN, SMARCA5, STAT3, SUMO2, TAP2, TERF2, TP53, TRIB3,
UBC, YWHAB, YWHAE, YWHAG, YWHAH, YWHAQ, YWHAZ
